# PMC3470785-NIHMS377161-supplement-14.pdf-15-ETS2 ETS2

Organism: Homo sapiens
Source: Enrichr library Rummagene transcription factors
Set type: gene sets mined from supplementary tables of open-access papers
Resource: https://rummagene.com/

Genes (26):
ENC1 DHX15 TPD52L2 SNRPC GTF3A IVNS1ABP OAZ2 SGTA ARHGEF12 HNRNPF VAMP3 BAZ2A STAT6 ITGA5 CRTAP PLEC COPB1 SCP2 SF3A1 CST3 CACYBP TMEM109 ANXA7 PSMD3 TRAP1
NHERF1

Study: PMC3470785
